Organism: Homo sapiens
Source: ChEA3 tissue library, fibroblast
Content: genes co-expressed with the factor in samples of this tissue

Co-expressed genes (300):
PDZD4, KIF26A, MYCN, DNMT3B, KCNQ2, TMEM125, N4BP3, CBX2, TENT5B, GRIK5, CLDN6, PHC1, WNK2, CAMKV, AP1M2, VRTN, IGSF9B, NMRK2, YBX2, CNMD, LARGE2, RCOR2, LIN28A, GAL3ST3, FOXD3,
GLDC, TERF1, CBLC, LSR, BEND4, SALL2, PIM2, PRKCG, SEPHS1, TNFRSF8, TRIM71, PRSS8, SALL4, SPINT1, CD24, CCDC88C, EPHA1, CACNA1B, FGFR2, ALPL, NBEAL2, CBS, RNF44, IGF2BP1, UGT3A2,
ARHGAP45, F11R, PCDH1, SBK1, KCNK5, VASH2, COL9A3, KDF1, ARHGAP4, CXADR, TMEM151B, ZIC3, GABRB3, PRSS50, PLEKHG4B, JPH3, AIF1L, ANO9, TAFA4, GPC4, CDH1, SYT6, CRIPTO, TUNAR, GPRIN2,
CGN, IGLON5, AASS, TJP3, KCNG3, VANGL2, SLC16A1, SYT3, SPTBN2, TUBB2B, LRRN1, PRDM14, JARID2, COL26A1, COBL, DENND1C, PALM3, PALD1, SINHCAF, PHF21B, GALNT17, SMPDL3B, IQGAP2, EPCAM, RIMS4,
CYP2S1, PRR36, MAL2, CELSR3, ZIC2, MAP7, ZFP42, RCC2, KIF21B, SCG3, C13orf42, FGFR4, SORL1, CLDN7, KDR, CECR2, PTPRZ1, UNC13A, LPCAT1, SLC7A3, CDH3, LHFPL4, CHST4, HCN4, PRSS45P,
IGSF9, CACNG5, EPHX3, SNRPN, RBM47, IGDCC3, LLGL2, CRABP1, ADD2, CARD11, FRAT2, ADRA2B, CDC42BPG, SIT1, CARMIL2, CGNL1, TMEFF1, ESRP1, RHPN1, LY6L, CRYGFP, JPH1, GRID2, LIN28B, CRIP3,
USP44, HSD11B2, APELA, CALB1, KIRREL2, PNMA3, ARID3B, PCSK9, ADGRV1, NKAIN1, FBN3, SEMA6A, PTPN6, ERBB2, NKX1-2, LCK, NECTIN1, FGF19, RP11-392E22.3, ST14, MDN1, PODXL, IL17RD, ARHGEF16, ACTN3,
LRRC61, SALL3, TSTD1, TRIM24, DCAF12L1, POLR3G, PRKCQ, TC2N, VWDE, TDRP, RAB11FIP4, SOX13, IGSF21, FGFBP3, SEMA4D, CAMSAP3, LINGO1, CDK18, PROM1, FRAS1, GH2, ECEL1P1, STK26, LRATD2, NLGN4X,
MCRIP2P1, SCGB3A2, CACNA2D2, DLGAP3, L1TD1, DSG2, GPC2, GCNT2, NMU, KLHDC7A, TRIM28, CRYBG2, PROKR1, ZDHHC22, MFSD6L, MBTD1, UGP2, LRRK1, PSIP1, HOOK1, PLA2G3, HTR2C, P2RY1, GRB7, ABHD12B,
PCDHA11, IGF2BP3, KNDC1, CACNA1H, WSCD1, RPL39L, PROKR2, CRMP1, ANKRD24, CRYGEP, RP11-544M22.13, HAS3, ADCY5, FAM220CP, ETV4, MEX3A, RP5-862P8.2, AFDN, FAM169A, NUP210, USP9X, PLPPR3, PIF1, B3GNT7, FZD7,
NLN, LAMA5, SOX2, FHDC1, NXPH2, GRM4, KLHL23, MAD2L2, NALF2, CUX2, FASN, RIMS3, TMEM278, MMP25, RBPMS2, RPS6KA1, FHIP1A, TTC9, NOTCH1, ACVR2B, DAZL, CDX4, SCNN1A, SEMA5B, ARVCF,
PREX2, OVOL2, SLC25A29, BNIP3P9, CACNG7, ARFGEF3, GDPD2, MUC3A, ZBED10P, KRTCAP3, ESRP2, TCF3, SLC7A8, MAT1A, CTSV, HPN, FZD3, RAC3, CNTNAP2, NRARP, NASP, RESF1, VN1R51P, SLC29A1, STRBP

Transcription factor: ZSCAN10 (zinc finger and SCAN domain containing 10)
